Relations of Homo sapiens MRI1 in curated interaction databases, through Pathway Commons

MRI1 interacts with ADI1 (BioGRID) [PMID 26344197]; ARF5 (BioGRID) [PMID 35831314]; ARHGAP18 (BioGRID) [PMID 35831314]; ATF7IP (BIND/IntAct/HPRD) [PMID 15231748]; BAG6 (IntAct) [PMID 32814053]; CASP6 (IntAct) [PMID 32814053]; CDK9 (BioGRID) [PMID 35831314]; CFTR (IntAct/BioGRID) [PMID 26618866, 36012204]; CLEC14A (BioGRID) [PMID 33961781]; COG6 (IntAct/BioGRID) [PMID 32296183]; CUL9 (BioGRID) [PMID 33961781]; DDX19A (BioGRID) [PMID 35831314]; EHD3 (BioGRID) [PMID 35831314]; F11R (IntAct) [PMID 32814053]; FBXO32 (BioGRID) [PMID 33462405]; HSCB (IntAct/BioGRID) [PMID 28380382]; JUN (IntAct) [PMID 25609649]; KCTD3 (BioGRID) [PMID 22939629]; KIF15 (IntAct/BioGRID) [PMID 26496610]; LAMP2 (IntAct) [PMID 32814053]; LRRC40 (BioGRID) [PMID 22939629]; LRRK2 (IntAct) [PMID 31046837]; NTRK1 (BioGRID) [PMID 25921289]; NUBP2 (BioGRID) [PMID 35831314]; NUP58 (IntAct) [PMID 32814053].
MRI1 interacts with PCCB (BioGRID) [PMID 35831314]; PDPK1 (BioGRID) [PMID 35831314]; PICK1 (IntAct/BioGRID) [PMID 32296183]; PLEKHA4 (BioGRID) [PMID 31091453]; PLEKHF2 (IntAct/BioGRID) [PMID 32296183]; PMVK (BioGRID) [PMID 35831314]; PPP3CA (BioGRID) [PMID 22939629]; PRKN (BioGRID) [PMID 35256949, 35509820]; PRPF40A (IntAct) [PMID 32814053]; RPE (BioGRID) [PMID 22939629]; SEPHS2 (BioGRID) [PMID 35831314]; SH3GLB1 (IntAct) [PMID 32814053]; TRIM25 (BioGRID) [PMID 29117863]; TRIM28 (BioGRID) [PMID 29955894]; TRIM67 (BioGRID) [PMID 36215168]; TRUB1 (BioGRID) [PMID 35831314]; ZFYVE1 (BioGRID) [PMID 35831314].